# neurodevelopmental disorder with variable motor and speech impairment

Organism: Xenopus tropicalis
Source: Alliance of Genome Resources disease annotations
Evidence codes: IEA electronic annotation

An autosomal dominant intellectual developmental disorder characterized by delayed psychomotor development and hypotonia apparent from early infancy, resulting in feeding difficulties, ataxic gait or inability to walk, delayed or absent speech development, and impaired intellectual development that has material basis in heterozygous mutation in the DHX30 gene on chromosome 3p21.

Associated genes (1):
- dhx30 (DEAH-box helicase 30): implicated via orthology, IEA based on DHX30 (Hsa)

Identifier: DOID:0070756
Synonyms: DHX30-RELATED CONDITION; NEDMIAL
Parent terms: is a autosomal dominant intellectual developmental disorder; is a language disorder
